Compound: methylprednisolone
Species: Homo sapiens
Database: DSigDB
Evidence: text mining of abstracts

Genes named with it (71):
- ABO (ABO, alpha 1-3-N-acetylgalactosaminyltransferase and alpha 1-3-galactosyltransferase): PMID 21097422, 24707382, 19820002, 20866004, 24656034, 24842825
- ACE (angiotensin I converting enzyme): PMID 20634300, 21978477, 22460183, 23305442, 21976740, 21327698
- ACKR5 (atypical chemokine receptor 5): PMID 24814755, 24266980, 21661420, 24339308, 21672105, 22384559
- ADAMTS13 (ADAM metallopeptidase with thrombospondin type 1 motif 13): PMID 23659403, 20371960, 23628258, 22975818, 20628891, 22210384
- ALB (albumin): PMID 22790453, 23184018, 24952273, 23737670, 20486839, 22260330
- AQP4 (aquaporin 4): PMID 20670980, 23886267, 25087555, 23549434, 22522853, 25093326
- BCL2 (BCL2 apoptosis regulator): PMID 23645179, 23274522, 21394310, 21206444, 24890008, 22143061
- BEST1 (bestrophin 1): PMID 25020690, 25063065, 21658942, 21886974, 24189759
- CASP3 (caspase 3): PMID 21850533, 24603048, 20117935, 24503957, 21156051, 23645179
- CD19 (CD19 molecule): PMID 23118116, 24619426, 21175849, 19103636, 24109519
- CD4 (CD4 molecule): PMID 23575983, 21374796, 20688601, 19962350, 21253327, 23291628
- CD8A (CD8 subunit alpha): PMID 22548038, 21515786, 24503658, 21374796, 24930635, 24021943
- CDT1 (chromatin licensing and DNA replication factor 1): PMID 22079615, 22079615, 19883743, 19883743, 21718764, 22009927
- CEACAM1 (CEA cell adhesion molecule 1): PMID 22117986, 22732333, 24656002, 20941359, 23656499, 22260330
- CSF2 (colony stimulating factor 2): PMID 21442484, 21314281, 24843811, 23470892, 23892966, 23610977
- CSF3 (colony stimulating factor 3): PMID 20801040, 22046788, 20371445, 22170976, 21467603, 24471721
- CXCL10 (C-X-C motif chemokine ligand 10): PMID 22752955, 20720435, 24606088, 20302596, 22176919, 20529087
- CYGB (cytoglobin): PMID 21303945, 24524922, 22016125, 23873267, 20653361
- CYREN (cell cycle regulator of NHEJ): PMID 23771965, 24495645, 21860143, 20674674, 24144876, 20149917
- DNTT (DNA nucleotidylexotransferase): PMID 20948464, 23645179, 21185832, 22926281, 24890008
- EFEMP2 (EGF-like fibulin extracellular matrix protein 2): PMID 23528601, 21343839, 21343839, 21878724, 24313006, 21507085
- EREG (epiregulin): PMID 21509713, 23523078, 22629517, 25097053, 24638389
- F3 (coagulation factor III, tissue factor): PMID 22604198, 21885954, 22027758, 22022091, 20517294, 21717725
- F8 (coagulation factor VIII): PMID 22027758, 21412135, 21717725, 20405515, 24042266, 24042266
- F9 (coagulation factor IX): PMID 22604198, 22169730, 22366389, 19718071, 20517294, 24452152
- GAD2 (glutamate decarboxylase 2): PMID 24706013, 23820312, 20437582, 22451162, 24557973
- GFAP (glial fibrillary acidic protein): PMID 23151374, 21878724, 24992925, 23568981, 21587101
- GPX1 (glutathione peroxidase 1): PMID 23377174, 21167389, 22445244, 20535508, 24992621, 24108296
- HBB (hemoglobin subunit beta): PMID 23772487, 21499423, 24678177, 20404751, 22956408, 22354894
- ICAM1 (intercellular adhesion molecule 1): PMID 24814857, 23828676, 24166720, 21518604, 24367714
- IFNA1 (interferon alpha 1): PMID 21449942, 22194217, 21561957, 24489192, 23328061, 24204948
- IFNB1 (interferon beta 1): PMID 23272128, 22382255, 20224616, 20542736, 20445436, 20844305
- IFNG (interferon gamma): PMID 19816054, 20302596, 19487979, 20538348, 24022644
- IL10 (interleukin 10): PMID 24814857, 22939108, 22529517, 22529517, 23682327, 23870160
- IL13 (interleukin 13): PMID 23575983, 22182666, 23204805, 21217928, 20391114, 23606968
- IL27 (interleukin 27): PMID 21489641, 20947098, 24078927, 24078927, 24548428, 24548428
- IL4 (interleukin 4): PMID 24814857, 24281729, 21540805, 20538348, 20538348
- IL6 (interleukin 6): PMID 22832063, 20921085, 21449942, 21600592, 22939108, 21717402
- INS (insulin): PMID 22762934, 22721412, 21398515, 22392327, 23336155, 20208573
- ISYNA1 (inositol-3-phosphate synthase 1): PMID 22422321, 23688865, 22449257, 19816054, 21561957, 24248630
- LDHA (lactate dehydrogenase A): PMID 21297319, 24027253, 23670502, 24992621, 21310739, 23233115
- MMP9 (matrix metallopeptidase 9): PMID 22829690, 20678201, 20451040, 24427695, 23647009, 23817985
- MPO (myeloperoxidase): PMID 22354719, 20801040, 23466635, 23884668, 23670502, 20226914
- MTR (5-methyltetrahydrofolate-homocysteine methyltransferase): PMID 22129902, 20086019, 22677889, 23760630, 22514268, 24453710
- MTX1 (metaxin 1): PMID 22120602, 20711243, 22829690, 24489150, 20967518, 19718071
- NCAM1 (neural cell adhesion molecule 1): PMID 23186720, 21253327, 23740594, 22104311, 21226894
- NELFCD (negative elongation factor complex member C/D): PMID 23439503, 21532737, 24677867, 24711569, 24635166, 22176919
- NGF (nerve growth factor): PMID 20691992, 21819712, 20204605, 19487977, 21049601, 24034086
- NR3C1 (nuclear receptor subfamily 3 group C member 1): PMID 22378502, 23126666, 23546306, 23763497, 21398515, 22706020
- NUP214 (nucleoporin 214): PMID 22286615, 23439503, 24707382, 20304665, 23621629
- OPTN (optineurin): PMID 21515786, 23870160, 20941359, 24339308, 21426732, 22944084
- PGAP1 (post-GPI attachment to proteins inositol deacylase 1): PMID 23159651, 24603048, 20116256, 20627536, 23274522, 21049601
- PHETA1 (PH domain containing endocytic trafficking adaptor 1): PMID 20383416, 22664047, 23274522, 24677867, 23678547, 20818810
- PITX1 (paired like homeodomain 1): PMID 24349746, 20453446, 21431898, 23420163, 20196492, 20453448
- PLAU (plasminogen activator, urokinase): PMID 20844911, 23186720, 24063216, 21248679, 24500387, 21902765
- PLXNA3 (plexin A3): PMID 24021839, 22427319, 22385760, 22805157, 21743383, 20405515
- POMC (proopiomelanocortin): PMID 22490772, 20142465, 21046475, 24016260, 21303945, 21854372
- PTH (parathyroid hormone): PMID 22260330, 23928508, 20050882, 23076292, 21112866, 23750103
- RHO (rhodopsin): PMID 21997238, 23272128, 22096624, 23657677, 21331811, 21970667
- S100A6 (S100 calcium binding protein A6): PMID 21515454, 24266980, 24491040, 24666831, 22129440
- SGCD (sarcoglycan delta): PMID 24638481, 24638364, 24638461, 24638713, 24638388, 24638389
- SLC7A1 (solute carrier family 7 member 1): PMID 23670502, 21167389, 20535508, 24992621, 24108296, 24108296
- SMG1 (SMG1 nonsense mediated mRNA decay associated PI3K related kinase): PMID 23670502, 21835900, 23316404, 25097053, 24638481, 24677828
- SP5 (Sp5 transcription factor): PMID 24648475, 20403820, 23443156, 23443156, 22458263, 22458263
- SYF2 (SYF2 pre-mRNA splicing factor): PMID 21882133, 21500587, 24900930, 19821007, 23383550
- TLR4 (toll like receptor 4): PMID 24428851, 24428851, 24565958, 21518604, 21518604, 22825687
- TNF (tumor necrosis factor): PMID 20086025, 23648353, 24131837, 20627090, 22611506, 21422326
- TP53 (tumor protein p53): PMID 22616646, 20627536, 21599591, 22493413, 23928508, 22143061
- TRAPPC9 (trafficking protein particle complex subunit 9): PMID 22038355, 24503957, 24901857, 22926853, 22934452, 19892867
- USO1 (USO1 vesicle transport factor): PMID 21874057, 20711243, 20479546, 22787181, 20208573, 21749589
- VEGFA (vascular endothelial growth factor A): PMID 23126666, 21584441, 20829436, 20829436, 24503957, 22414621
